GO term: lysophosphatidic acid binding
Species: Mus musculus
Database: Gene Ontology annotations
Description: Binding to lysophosphatidic acid (LPA), a phospholipid derivative that acts as a potent mitogen due to its activation of high-affinity G protein-coupled receptors.
Identifier: GO:0035727
Synonyms: LPA binding
Parent terms: is a phospholipid binding; is a anion binding; is a carbohydrate derivative binding
Aspect: molecular function
Evidence codes: IBA biological aspect of ancestor; IDA direct assay; IEA electronic annotation; ISO sequence orthology; ISS sequence or structural similarity

Genes annotated directly (8):
- Cln6 (ceroid-lipofuscinosis, neuronal 6): enables, ISO
- Gap43 (growth associated protein 43): enables, IBA; ISO; IEA
- Lpar1 (lysophosphatidic acid receptor 1): enables, IEA; ISO
- Lpar4 (lysophosphatidic acid receptor 4): enables, IDA PMID:17166850
- Pnpla3 (patatin-like phospholipase domain containing 3): enables, IDA PMID:22560221; IEA; ISO
- Ppt1 (palmitoyl-protein thioesterase 1): enables, ISO
- Tpp1 (tripeptidyl peptidase I): enables, ISS; IEA; ISO
- Vil1 (villin 1): enables, ISS; IEA; ISO
